ZNF675 (zinc finger protein 675)
Homo sapiens, ChEA3 tissue library, prostate

Content: genes co-expressed with the factor in samples of this tissue

Co-expressed genes (300):
TEX9, RP11-455G16.1, ZNF850, ZNF670-ZNF695, ZNF200, C8orf34, ZNF519, ZNF347, ALG11, ZNF470, NIBAN3, KIR3DX1, OLA1P3, MCF2L2, TOGARAM2, KIAA2012, MTO1, TPH2, ZNF124, WHAMMP3, AL023806.1, ZNF382, ACBD7, HYKK, RP11-307A17.2,
FAM227A, GLIPR1L2, ZNF493, ZNF568, ZNF891, GPALPP1, GADL1, ZNF85, KLRD1, PCDHA4, SLC27A5, ANKS4B, KYNU, RPS6KA5, SHC4, FGF13, ANKLE1, RP5-1000K24.2, CYB5R5, ZNF667, ZNF665, ABRAXAS1, CCDC125, ZNF383, CYB5R4,
PDE6A, ZNF793, GSG1, C4BPB, SLC14A2, CAPS2, ZNF431, ZFP14, MGAT4C, ZNF101, CCDC30, ZNF268, CTD-2554C21.2, HTN1, ZNF429, TSPAN10, HTN3, SULT1B1, MIPOL1, CLN5, ABCA9, ODF2L, CES3, ZNF100, RP11-646I6.3,
WTIP, ZNF562, FRK, RPAP2, ZNF549, KCNE4, PUS7L, DLEU1, ZNF506, ORC4, RP11-153M7.3, FSIP2, ZNF557, KPNA5, BLOC1S6, KCNV1, WDPCP, INO80C, ZNF141, ZNF426, LRRC57, STK33, SFT2D2, DNAL1, ZC3H11D,
ATXN3, ZNF829, CCDC148, LINC00680, EFCAB11, CRYBB2P1, ASB3, IYD, HELB, HERC2P5, ZNF611, MYORG, TMEM182, SPEF2, RP11-10O17.1, PPP2R2B, SPATA6L, TCF23, C12orf76, TMEM45A, SMAD2, AMN1, CCDC122, B4GALNT2, HLA-L,
FAM241A, ERVW-1, ZDHHC15, CFAP54, HERC2P8, XKR9, KIF6, GABPB2, ASPA, CACNA1A, ATP9B, ATP10B, DCDC1, ZSCAN30, SAG, SLFN12L, ABCA6, NOPCHAP1, CDH8, ACSM2A, GALR1, ZNF440, FAM47E, EFCAB6, SLC35E3,
LCLAT1, UTS2B, ZNF708, TBC1D8B, ZNF527, WHAMMP2, ZBTB8B, ITK, LINC02898, EYS, ZNF37A, ZNF445, AKR1B15, XKR4, ACOT11, TYW5, CACNG8, OR7E94P, NEDD4, TCAF2, TMEM212, RP11-551L14.4, C4orf36, ZNF43, ZSCAN5A,
NXNL2, CA5A, IGFL4, CMSS1, ZNF280D, CYSLTR1, RP11-9J18.1, SMG1P7, KLHL6, UGGT2, MAB21L3, ZNF37BP, KIAA1328, ZNF66, TRMT9B, PLEKHA5, SULT1C5P, ZNF430, SCAI, TMEM116, AP4S1, POC1B, C5AR2, EPPIN, ZNF333,
RP5-1063M23.3, SLC7A14, INTU, ZNF713, ZNF844, RAD51D, AGO3, CTD-2245F17.3, CTCFL, GTF2IP7, KLF8, FAM228B, ZNF554, CCDC171, TTC7B, MED9, POU5F2, TMC2, ZNF26, DYNAP, KRABD5, TMEM192, ARHGAP28, DRC8, ZNF283,
ADAMTSL3, SPATA17, ZNF8, DPY19L2P2, AC008072.1, KCNJ5, PCBD2, KLHL33, PRDM7, SHISA9, HYCC2, MAGI2, ASTN2, KATNAL2, SHPRH, SBF2, SLC9A4, PARP15, RPP14, RBM28, ZNF480, ZNF471, CACNB4, ANKRD36BP2, ZNF225,
ZNF826P, REL, GYG2P1, GPR137C, HLA-DQA1, ZBTB25, RP11-47I22.4, RABGAP1L, FTO, ANXA13, ALG14, SSTR2, ZNF660, TFPI, SHANK1, ZNF570, RP11-308D16.2, RP11-484L7.2, ZNF345, SLC1A6, AC156455.2, MORC4, LRRC74B, ACKR2, CFAP97D1,
C2orf92, FOXL2NB, ARL10, SLC24A4, ZNF19, CEP43, HINFP, NPAP1, ABCC9, ZNF546, EFCAB3, ZNF621, ZKSCAN3, CSMD3, ZNF780A, TRIM72, AFG2A, CTD-2311M21.2, CDKL5, SCART1, ZNF674, MTRFR, MACROD2, CDH6, CHST12
